Organism: Macaca mulatta
Source: Gene Ontology annotations
Aspect: biological process
Evidence codes: IEA electronic annotation

Genes annotated directly (2):
- CD74 (CD74 molecule): involved in, IEA
- CXCR4 (C-X-C motif chemokine receptor 4): involved in, IEA

GO term: positive regulation of macrophage migration inhibitory factor signaling pathway
Any process that activates or increases the frequency, rate or extent of macrophage migration inhibitory factor signaling pathway.
Identifier: GO:2000448
Synonyms: positive regulation of macrophage migration inhibitory factor signalling pathway; positive regulation of MIF signaling pathway
Parent terms: is a positive regulation of cytokine-mediated signaling pathway; is a regulation of macrophage migration inhibitory factor signaling pathway
Regulates: positively regulates macrophage migration inhibitory factor signaling pathway
